# Peg3 (paternally expressed 3)

Organism: Mus musculus
Source: TFLink, small-scale evidence

Targets (1):
- Zim1 (zinc finger, imprinted 1): inferred by curator [TRRUST]; PMID 25265264, 29087512; inferred by curator [TRRUST]; PMID 25265264, 29087512
